Organism: Rattus norvegicus
Source: Gene Ontology annotations
Aspect: biological process
Evidence codes: IBA biological aspect of ancestor; IEA electronic annotation; IEP expression pattern; IMP mutant phenotype; ISO sequence orthology; ISS sequence or structural similarity

Genes annotated directly (17):
- Anxa1 (annexin A1): involved in, IEP PMID:11668598
- Cps1 (carbamoyl-phosphate synthase 1): involved in, IEP PMID:12939595
- Cyp1a1 (cytochrome P450, family 1, subfamily a, polypeptide 1): involved in, IEP PMID:17574236
- E2f7 (E2F transcription factor 7): involved in, ISS; IEA; ISO
- E2f8 (E2F transcription factor 8): involved in, ISS; IEA; ISO
- Foxh1 (forkhead box H1): involved in, IEP PMID:22715131
- Ggt1 (gamma-glutamyltransferase 1): involved in, IEP PMID:10934156
- Hhex (hematopoietically expressed homeobox): acts upstream of or within, ISO
- Hnf1b (HNF1 homeobox B): involved in, IEP PMID:18286537
- Hnf4a: involved in, IEP PMID:19621519
- Itga2 (integrin subunit alpha 2): involved in, IEP PMID:16458388
- Krt18 (keratin 18): involved in, IEP PMID:24340101; IEP PMID:28941653
- Pck1 (phosphoenolpyruvate carboxykinase 1): involved in, IBA
- Prox1 (prospero homeobox 1): involved in, IEA; ISO
- Prox2 (prospero homeobox 2): involved in, IEA
- Taf10 (TATA-box binding protein associated factor 10): acts upstream of or within, ISO
- Wnt1 (Wnt family member 1): involved in, IMP PMID:20413689

GO term: hepatocyte differentiation
The process in which a relatively unspecialized cell acquires the specialized features of a hepatocyte. A hepatocyte is specialized epithelial cell that is organized into interconnected plates called lobules, and is the main structural component of the liver.
Identifier: GO:0070365
Synonyms: liver cell differentiation
Parent terms: is a epithelial cell differentiation; part of liver development
